LHX2 (LIM homeobox 2)
Homo sapiens, ChIP-Atlas target genes

Method: ChIP-seq peaks within 1 kb of the transcription start site, averaged over public experiments; at most 1,000 genes are listed

Genes ranked by mean peak score (139):
KRTAP4-9 MTRNR2L2 IL7R MTRNR2L8 LOC100996750 KRTAP4-7 SNX16 NEBL BIRC2 SYTL2 ANK2 RGPD2 RGPD1 PTX3 WDR74 NFIB SMAD7 MAP2 SYBU KIAA0319 OR13C2 HBB NKIRAS1 TEX12 TFEC
FLOT1 NPIPB11 RGR SOX6 HSPB3 AADAT BANP FHL1 GALNT3 CCPG1 PIERCE2 ARHGAP24 PTPRD RASSF9 SIRT4 PAPLN AP1M1 MAP3K9 FAM53C CDC25C CASP4 LYPD1 NTNG1 TIAM1 PPP1R42
CD68 SPTLC2 TBC1D9 NNT CS THOC6 HCFC1R1 GRAMD2A TLE4 TXNRD1 POLR3E AHCYL2 SORBS2 MPP4 TRPM1 SCHIP1 H1-2 ESRRG C1QTNF9 SRPK2 SLC47A1 ZFP64 GNPNAT1 KCNH2 IL38
KCNMA1 RCAN1 FAM186A CDK19 AMD1 PDCD1LG2 SLC14A2 TTI2 GTF2H2C_2 GTF2H2C SETDB2 NUP35 KRABD2 TRPM3 RFFL HDAC9 CPA4 GATA2 ID1 TM4SF4 H1-3 LSMEM1 DKK4 CCN2 MGST1
H4C11 C10orf67 GCNT1 SGMS2 IRS2 GPR180 POLDIP3 DDAH2 SCRIB EIF2B5 H4C12 LYPLAL1 CCDC85B KRTAP21-3 YJU2B SH3BP4 DIO2 H3C8 GAS7 NEK7 KRTAP2-3 CRYGC BRD3 CCN1 NAT10
DDX39B CXADR SCAMP3 NRAS H2BC5 H2BC21 H2AC21 H2AC20 DCT H4C2 DVL2 H2BC12 H2AC12 NFIA
